lipid modification (GO:0030258)
Caenorhabditis elegans, WormEnrichr library GO Biological Process GeneRIF Predicted zscore

Set type: genes predicted for the term from their co-expression with genes already linked to it

Genes (200):
aat-5, abts-3, ace-2, adah-1, aex-3, aexr-3, ampd-1, amt-3, azin-1, C03H5.6, C26D10.6, cab-1, cah-3, cah-6, camt-1, catp-7, cdka-1, ceh-18, cest-19, cest-26, cfi-1, cha-1, ckr-2, clh-2, clip-1,
cpna-4, cpx-2, crf-1, daf-5, dgk-1, dgk-3, dgk-5, DH11.5, dkf-2, dlk-1, dmsr-1, dmsr-8, dop-2, dop-5, drn-1, dyn-1, eat-4, eat-6, egl-10, egl-21, egl-3, egl-4, egl-8, F10E7.9, F19C6.3,
F21D12.3, F28C1.3, F28E10.1, F32B5.6, F32B5.7, F37A8.5, F46G10.2, F54C9.7, flp-1, flp-18, flp-6, frm-8, frpr-5, gar-2, gbb-1, gcy-28, gfrl-1, glb-25, glc-3, glt-4, gpa-7, gpcp-1, grk-2, H10E21.5, hda-4,
hlh-30, ida-1, ifb-2, ifc-1, ilcr-1, inx-1, ipla-7, jip-1, jnk-1, jph-1, K03A11.5, K09E9.4, kcc-2, kcnl-1, kin-1, kin-2, klp-4, klu-2, kvs-3, lec-3, lev-10, lgc-39, lgc-50, lgc-56, lim-9,
lin-14, lin-18, lin-2, madf-9, marc-5, mca-3, mef-2, mfsd-6, mgl-2, mgl-3, mop-25.1, mpz-1, nanp-1, ncr-1, ncs-2, ncx-2, ncx-4, ndrr-2, nep-11, nep-2, nep-21, nep-26, nhr-1, nhr-157, nhr-88,
nkb-1, nlp-13, nlp-14, nlp-18, nlp-8, npr-10, npr-28, nrsn-1, nrx-1, nssp-70, olrn-1, pck-1, pde-1, pde-3, pde-4, pde-6, pdfr-1, pghm-1, pitp-1, pkc-1, plc-1, pll-1, ppm-2, prhg-1, ptl-1,
qui-1, rbf-1, rege-1, rgs-6, rig-6, rimb-1, rpy-1, rskn-2, saeg-1, sbt-1, seb-3, sipa-1, slo-2, sul-2, T01E8.1, T04C9.1, T07F12.4, T12A7.2, T28D6.5, tax-6, tom-1, tpa-1, trak-1, trk-1, trp-2,
twk-2, ubc-21, unc-1, unc-10, unc-103, unc-13, unc-18, unc-2, unc-32, unc-43, unc-49, unc-53, unc-64, unc-7, unc-79, unc-9, unk-1, vha-16, VM106R.1, W05H12.1, xbx-5, Y54G2A.26, ZC581.9, zfh-2, ZK121.2
